Disease: spermatogenic failure 72
Species: Caenorhabditis elegans
Database: Alliance of Genome Resources disease annotations
Description: A spermatogenic failure characterized by multiple morphologic abnormalities of the sperm flagella, resulting in lack of sperm motility, that has material basis in homozygous mutation in the WDR19 gene on chromosome 4p14.
Identifier: DOID:0070571
Synonyms: SPGF72
Parent terms: is a autosomal recessive disease; is a spermatogenic failure
Evidence codes: IEA electronic annotation

Associated genes (1):
- dyf-2 (WD repeat-containing protein dyf-2): implicated via orthology, IEA based on WDR19 (Hsa)
